endothelial cell activation
Bos taurus, Gene Ontology annotations

The change in morphology and behavior of an endothelial cell resulting from exposure to a cytokine, chemokine, cellular ligand, or soluble factor.

Identifier: GO:0042118
Parent terms: is a cell activation
Child terms with annotated genes: endothelial cell activation involved in immune response (1)
Aspect: biological process
Evidence codes: IEA electronic annotation; ISS sequence or structural similarity

Genes annotated directly (4):
- CXCL10 (C-X-C motif chemokine ligand 10): involved in, IEA
- PRMT5 (protein arginine methyltransferase 5): involved in, IEA; ISS
- PPIA (peptidylprolyl isomerase A): involved in, ISS
- TGFBR1 (transforming growth factor beta receptor 1): involved in, ISS

Further genes annotated to more specific terms (1):
- TCIM (transcriptional and immune response regulator)
